# Runx1t1 (RUNX1 translocation partner 1)

Organism: Mus musculus
Source: TFLink, small- and large-scale evidence

Targets (3):
- Bcl2 (B cell leukemia/lymphoma 2)
- Runx1 (runt related transcription factor 1)
- Tcf12 (transcription factor 12)
